hepatic immune response
Mus musculus, Gene Ontology annotations

An immune response taking place in the liver.

Identifier: GO:0002384
Parent terms: is a organ or tissue specific immune response
Aspect: biological process
Evidence codes: ISO sequence orthology

Genes annotated directly (1):
- Il6 (interleukin 6): involved in, ISO
